Relations of Homo sapiens ZNF460 in curated interaction databases, through Pathway Commons

ZNF460 interacts with AHCYL2 (BioGRID) [PMID 33961781]; AP3B1 (BioGRID) [PMID 33961781]; AP3D1 (BioGRID) [PMID 33961781]; AP3M1 (BioGRID) [PMID 33961781]; AP3S1 (BioGRID) [PMID 33961781]; ARK2N (BioGRID) [PMID 33961781]; ASPM (BioGRID) [PMID 33961781]; ATG16L1 (BioGRID) [PMID 33961781]; ATXN3 (BioGRID) [PMID 33961781]; BRD1 (BioGRID) [PMID 31753913]; CBX3 (IntAct) [PMID 21888893]; CBX5 (IntAct/BioGRID) [PMID 20562864]; CCL1 (IntAct) [PMID 33179750]; CDK11A (IntAct/BioGRID) [PMID 23602568]; CENPB (BioGRID) [PMID 33961781]; CHAMP1 (BioGRID) [PMID 33961781]; CHD3 (BioGRID) [PMID 33961781]; CHD4 (BioGRID) [PMID 33961781]; CUL3 (BioGRID) [PMID 35563538]; DAP3 (BioGRID) [PMID 33961781]; DCAF8 (IntAct/BioGRID) [PMID 28514442]; DEUP1 (IntAct/BioGRID) [PMID 25416956]; DMWD (IntAct) [PMID 32814053]; DNAJA2 (BioGRID) [PMID 33961781]; EFEMP1 (IntAct/BioGRID) [PMID 28514442, 33961781].
ZNF460 interacts with EPHA1 (IntAct) [PMID 31413325]; ERBIN (BioGRID) [PMID 33961781]; FBLN5 (BioGRID) [PMID 33961781]; FGF12 (IntAct/BioGRID) [PMID 25416956]; GPC3 (BioGRID) [PMID 33961781]; GPR156 (IntAct/BioGRID) [PMID 28514442]; GTF3C2 (BioGRID) [PMID 33961781]; GTF3C6 (BioGRID) [PMID 33961781]; H1-6 (BioGRID) [PMID 33961781]; HIC2 (BioGRID) [PMID 33961781]; IPO8 (BioGRID) [PMID 33961781, 35271311]; IQSEC2 (BioGRID) [PMID 33961781]; JPH1 (BioGRID) [PMID 33961781]; KIF7 (BioGRID) [PMID 33961781]; L3MBTL2 (BioGRID) [PMID 33961781]; LMO1 (IntAct/BioGRID) [PMID 32296183]; MOV10 (BioGRID) [PMID 22658674]; MRPS10 (BioGRID) [PMID 33961781]; MRPS11 (BioGRID) [PMID 33961781]; MRPS15 (BioGRID) [PMID 33961781]; MRPS18B (BioGRID) [PMID 33961781]; MRPS18C (BioGRID) [PMID 33961781]; MRPS2 (BioGRID) [PMID 33961781]; MRPS21 (BioGRID) [PMID 33961781]; MRPS24 (BioGRID) [PMID 33961781].
ZNF460 interacts with MRPS25 (BioGRID) [PMID 33961781]; MRPS31 (BioGRID) [PMID 33961781]; MRPS33 (BioGRID) [PMID 33961781]; MRPS35 (BioGRID) [PMID 33961781]; MRPS5 (BioGRID) [PMID 33961781]; MRPS7 (BioGRID) [PMID 33961781]; MRPS9 (BioGRID) [PMID 33961781]; MTCL2 (BioGRID) [PMID 33961781]; MTNR1A (IntAct/BioGRID) [PMID 26514267]; NAP1L3 (BioGRID) [PMID 33961781]; NDEL1 (IntAct) [PMID 31413325]; NOA1 (BioGRID) [PMID 33961781]; NOL4 (BioGRID) [PMID 33961781]; NOTCH2 (BioGRID) [PMID 33961781]; NXF1 (BioGRID) [PMID 22658674]; OGT (BioGRID) [PMID 32994395]; OSBPL8 (BioGRID) [PMID 33961781]; PAGE5 (BioGRID) [PMID 33961781]; PATZ1 (BioGRID) [PMID 33961781]; PAWR (BioGRID) [PMID 33961781]; PGK2 (BioGRID) [PMID 33961781]; POGZ (BioGRID) [PMID 33961781]; PPRC1 (BioGRID) [PMID 33961781]; PRG2 (IntAct/BioGRID) [PMID 26186194, 28514442, 33961781]; PRICKLE3 (IntAct/BioGRID) [PMID 28514442].
ZNF460 interacts with PTCD3 (BioGRID) [PMID 33961781]; RBAK (BioGRID) [PMID 33961781]; RBM22 (BioGRID) [PMID 33961781]; RGS3 (IntAct/BioGRID) [PMID 28514442]; RNF187 (BioGRID) [PMID 33961781]; RNF4 (BioGRID) [PMID 29180619]; RNF40 (BioGRID) [PMID 33961781]; RPF1 (IntAct/BioGRID) [PMID 28514442, 33961781]; RSAD1 (BioGRID) [PMID 33961781]; SCPEP1 (BioGRID) [PMID 33961781]; SDC2 (IntAct/BioGRID) [PMID 28514442, 33961781]; SIRT1 (BioGRID) [PMID 33961781]; SMARCAD1 (BioGRID) [PMID 21549307, 33961781]; SPRED1 (IntAct) [PMID 32814053]; TEX19 (BioGRID) [PMID 33961781]; TINAG (IntAct/BioGRID) [PMID 28514442]; TOMM40 (BioGRID) [PMID 33961781]; TOPORS (BioGRID) [PMID 33961781]; TRIM24 (BioGRID) [PMID 33961781]; TRIM25 (BioGRID) [PMID 29117863]; TRIM26 (BioGRID) [PMID 33961781]; TRIM28 (IntAct/BioGRID) [PMID 28514442, 31753913, 33961781, 35271311]; TRIM33 (BioGRID) [PMID 33961781]; TRIM37 (BioGRID) [PMID 33961781]; TRIM39 (BioGRID) [PMID 33961781].
ZNF460 interacts with TRIM41 (IntAct/BioGRID) [PMID 32296183, 33961781]; TRIM55 (IntAct/BioGRID) [PMID 31391242]; TRIM63 (IntAct/BioGRID) [PMID 31391242]; TTC31 (BioGRID) [PMID 33961781]; UBE2O (BioGRID) [PMID 33961781, 34921745]; UBTF (BioGRID) [PMID 33961781]; USP34 (BioGRID) [PMID 33961781]; UTP25 (BioGRID) [PMID 33961781]; VIRMA (BioGRID) [PMID 29507755]; VWCE (IntAct/BioGRID) [PMID 28514442, 33961781]; ZBTB1 (BioGRID) [PMID 33961781]; ZBTB10 (BioGRID) [PMID 33961781]; ZCCHC10 (BioGRID) [PMID 33961781]; ZMYM1 (BioGRID) [PMID 33961781]; ZMYM2 (BioGRID) [PMID 33961781]; ZMYM4 (BioGRID) [PMID 33961781]; ZMYM6 (BioGRID) [PMID 33961781]; ZNF142 (BioGRID) [PMID 33961781]; ZNF195 (BioGRID) [PMID 33961781]; ZNF211 (IntAct/BioGRID) [PMID 27705803]; ZNF250 (IntAct/BioGRID) [PMID 25416956]; ZNF251 (BioGRID) [PMID 33961781]; ZNF264 (IntAct/BioGRID) [PMID 28514442, 33961781]; ZNF267 (BioGRID) [PMID 33961781]; ZNF316 (BioGRID) [PMID 33961781].
ZNF460 interacts with ZNF320 (BioGRID) [PMID 33961781]; ZNF324 (BioGRID) [PMID 33961781]; ZNF324B (IntAct/BioGRID) [PMID 28514442, 33961781]; ZNF330 (IntAct/BioGRID) [PMID 32296183]; ZNF337 (BioGRID) [PMID 33961781]; ZNF408 (IntAct/BioGRID) [PMID 28514442]; ZNF430 (BioGRID) [PMID 33961781]; ZNF445 (BioGRID) [PMID 33961781]; ZNF550 (IntAct/BioGRID) [PMID 28514442, 33961781]; ZNF687 (BioGRID) [PMID 33961781]; ZNF714 (BioGRID) [PMID 33961781]; ZNF724 (BioGRID) [PMID 33961781]; ZNF74 (BioGRID) [PMID 33961781]; ZNF785 (IntAct/BioGRID) [PMID 28514442]; ZNF787 (BioGRID) [PMID 33961781]; ZNF92 (BioGRID) [PMID 33961781]; ZRANB1 (BioGRID) [PMID 35944360]; ZYG11A (BioGRID) [PMID 33961781].